canonical glycolysis
Sus scrofa, Gene Ontology annotations

The glycolytic process that begins with the conversion of glucose to glucose-6-phosphate by glucokinase activity. Glycolytic processes are the chemical reactions and pathways resulting in the breakdown of a carbohydrate into pyruvate, with the concomitant production of a small amount of ATP.

Identifier: GO:0061621
Parent terms: is a glucose catabolic process; is a glycolytic process through glucose-6-phosphate
Aspect: biological process
Evidence codes: IBA biological aspect of ancestor; IEA electronic annotation

Genes annotated directly (4):
- PFKL (phosphofructokinase, liver type): involved in, IBA
- PFKM (phosphofructokinase, muscle): involved in, IBA; IEA
- PFKP (phosphofructokinase, platelet): involved in, IBA
- PGAM1 (phosphoglycerate mutase 1): involved in, IBA; IEA

Genes annotated directly: involved in, IEA (8):
ALDOA ENO3 GAPDH GPI HK2 PGK1 PKM TPI1
